Gene set: abnormal circulating iron level
Species: Mus musculus (genes given as human orthologs)
Database: Harmonizome dataset MPO Gene-Phenotype Associations
Description: anomalous blood concentration of the metallic element that normally occurs in the heme of hemoglobin, myoglobin, transferrin, ferritin, and iron-containing porphyrins; it is an essential component of enzymes such as catalase, peroxidase, and various cytochromes (Mammalian Phenotype Ontology, MP_0004152)
Link: http://www.informatics.jax.org/searches/Phat.cgi?id=MP:0004152
Set type: phenotype
Association: gene-phenotype associations from phenotyping studies of knockout mice
Measurement: association by various assays depending on phenotype

Genes (44):
- TTC7A (tetratricopeptide repeat domain 7A)
- HJV (hemojuvelin BMP co-receptor)
- RHCE (Rh blood group CcEe antigens)
- TF (transferrin)
- MYO10 (myosin X)
- ATP4A (ATPase H+/K+ transporting subunit alpha)
- EHD1 (EH domain containing 1)
- UMOD (uromodulin)
- KCNE2 (potassium voltage-gated channel subfamily E regulatory subunit 2)
- PITX3 (paired like homeodomain 3)
- MAPKAPK2 (MAPK activated protein kinase 2)
- HFE (homeostatic iron regulator)
- IL10 (interleukin 10)
- CCKBR (cholecystokinin B receptor)
- RHAG (Rh associated glycoprotein)
- NPTN (neuroplastin)
- BTBD9 (BTB domain containing 9)
- DDHD1 (DDHD domain containing 1)
- CAND2 (cullin associated and neddylation dissociated 2 (putative))
- HNF4A (hepatocyte nuclear factor 4 alpha)
- SPTB (spectrin beta, erythrocytic)
- AP2A2 (adaptor related protein complex 2 subunit alpha 2)
- SLC25A4 (solute carrier family 25 member 4)
- TRPC3 (transient receptor potential cation channel subfamily C member 3)
- CP (ceruloplasmin)
- AP4E1 (adaptor related protein complex 4 subunit epsilon 1)
- SLC40A1 (solute carrier family 40 member 1)
- TFR2 (transferrin receptor 2)
- NGFR (nerve growth factor receptor)
- HMOX1 (heme oxygenase 1)
- EXOC6 (exocyst complex component 6)
- PRDM4 (PR/SET domain 4)
- KDM7A (lysine demethylase 7A)
- LTF (lactotransferrin)
- SLC38A10 (solute carrier family 38 member 10)
- JAK2 (Janus kinase 2)
- GAST (gastrin)
- FBXO7 (F-box protein 7)
- PEDS1 (plasmanylethanolamine desaturase 1)
- ERFE (erythroferrone)
- HAMP (hepcidin antimicrobial peptide)
- SPTA1 (spectrin alpha, erythrocytic 1)
- TMPRSS6 (transmembrane serine protease 6)
- TFRC (transferrin receptor)
